Organism: Homo sapiens
Source: Alliance of Genome Resources disease annotations
Evidence codes: IAGP association of genotype and phenotype

Associated genes (1):
- M1AP (meiosis 1 associated protein): implicated, IAGP

Disease: spermatogenic failure 48
A spermatogenic failure that is characterized by impaired spermatogenesis, primarily occurring at meiosis that has material basis in homozygous or compound heterozygous mutation in M1AP on chromosome 2p13.1.
Identifier: DOID:0112176
Synonyms: M1AP-related condition; SPGF48
Parent terms: is a autosomal recessive disease; is a spermatogenic failure; is a azoospermia
